GMEB2 (glucocorticoid modulatory element binding protein 2) (part 3 of 3)
Homo sapiens, GTRD 20.06

Method: at least one ChIP-seq meta-cluster of the factor in the promoter, -1000 to +100 bp from the transcription start site

Bound genes, continued:
POLR2J, POLR2J3-UPK3BL2, POLR2J4, POLR2L, POLR2M, POLR3B, POLR3C, POLR3D, POLR3E, POLR3F, POLR3G, POLR3H, POLRMT, POM121, POM121C, POMP, POMT1, POMT2, POMZP3, PON2, POP1, POP4, POP7, POR, PORCN,
PORCN-DT, POT1, POTEF, PPA1, PPA2, PPAN, PPAN-P2RY11, PPARD, PPARGC1A, PPCDC, PPCS, PPFIA1, PPFIA3, PPHLN1, PPIA, PPIC, PPID, PPIG, PPIH, PPIL2, PPIL3, PPIL4, PPIL6, PPIP5K2, PPM1A,
PPM1B, PPM1D, PPM1E, PPM1G, PPM1H, PPM1K, PPM1K-DT, PPM1L, PPM1M, PPM1N, PPME1, PPOX, PPP1CB, PPP1R10, PPP1R11, PPP1R12A, PPP1R12B, PPP1R12C, PPP1R13B, PPP1R13B-DT, PPP1R15A, PPP1R15B, PPP1R18, PPP1R2, PPP1R21,
PPP1R35, PPP1R37, PPP1R3B, PPP1R3D, PPP1R3E, PPP1R3F, PPP1R7, PPP1R8, PPP2CA, PPP2CB, PPP2R1A, PPP2R3B, PPP2R3C, PPP2R5A, PPP2R5B, PPP2R5C, PPP2R5D, PPP2R5E, PPP3R1, PPP4C, PPP4R2, PPP4R3A, PPP4R3B, PPP4R3B-DT, PPP5D1P,
PPP6C, PPP6R1, PPP6R2, PPP6R3, PPRC1, PPT1, PPT2, PPT2-EGFL8, PPWD1, PQBP1, PRANCR, PRC1, PRCC, PRCP, PRDM10, PRDM11, PRDM2, PRDM4, PRDX1, PRDX2, PRDX5, PRDX6, PREB, PRELID3B, PREP,
PREPL, PRH1, PRH1-PRR4, PRIM1, PRIMPOL, PRKAA1, PRKAB1, PRKAB2, PRKACA, PRKAG1, PRKAR2A, PRKAR2A-AS1, PRKCE, PRKCI, PRKCSH, PRKCZ, PRKCZ-DT, PRKDC, PRKN, PRKRA, PRKRIP1, PRMT2, PRMT2IP, PRMT3, PRMT5,
PRMT5-DT, PRMT6, PRMT7, PRMT9, PRNP, PRORP, PROS1, PROSER1, PROSER3, PRP4K, PRPF18, PRPF3, PRPF31, PRPF38A, PRPF38B, PRPF4, PRPF40A, PRPF40B, PRPF6, PRPF8, PRPSAP1, PRR11, PRR14, PRR14L, PRR4,
PRRC2A, PRRC2C, PRRG2, PRRT1, PRRT3-AS1, PRSS16, PRSS27, PRTG, PRUNE1, PRXL2B, PSCA, PSEN1, PSENEN, PSIP1, PSKH1, PSMA1, PSMA3, PSMA3-AS1, PSMA4, PSMA5, PSMA6, PSMA7, PSMB1, PSMB3, PSMB4,
PSMB5, PSMB6, PSMB7, PSMB9, PSMC2, PSMC3, PSMC3IP, PSMC4, PSMC5, PSMC6, PSMD1, PSMD10, PSMD11, PSMD12, PSMD13, PSMD14, PSMD14-DT, PSMD2, PSMD3, PSMD4, PSMD5, PSMD6, PSMD7, PSMD7-DT, PSMD8,
PSMD9, PSME1, PSME2P3, PSME3, PSME4, PSMF1, PSMG1, PSMG2, PSMG3, PSMG3-AS1, PSMG4, PSPC1, PSPH, PSTK, PTBP1, PTCD1, PTCD2, PTCD3, PTDSS1, PTDSS2, PTEN, PTER, PTGES2, PTGES2-DT, PTGES3,
PTGES3L, PTGES3L-AARSD1, PTGFRN, PTGR2, PTHLH, PTK2B, PTK7, PTMA, PTP4A1, PTP4A2, PTPA, PTPDC1, PTPN1, PTPN11, PTPN18, PTPN21, PTPN23, PTPN23-DT, PTPN4, PTPRA, PTRH1, PTRH2, PTRHD1, PTS, PTTG1IP,
PUF60, PUM1, PUM2, PUM3, PURA, PURB, PURG, PUS10, PUS3, PUS7, PUS7L, PWP1, PWWP2A, PWWP3A, PXK, PXMP2, PXN-AS1, PXYLP1, PYCR1, PYCR2, PYCR3, PYGO2, PYM1, QDPR, QKI,
QPCTL, QRICH1, QTGAL, QTRT1, QTRT2, R3HCC1, R3HCC1L, R3HDM1, R3HDM2, R3HDM2-DT, RAB10, RAB11A, RAB11B, RAB11B-AS1, RAB11FIP2, RAB11FIP3, RAB14, RAB18, RAB1A, RAB1B, RAB21, RAB26, RAB27A, RAB28, RAB29,
RAB2A, RAB2B, RAB35, RAB35-AS1, RAB37, RAB3A, RAB3C, RAB3GAP2, RAB40C, RAB4A, RAB4A-AS1, RAB4B, RAB5A, RAB5B, RAB5C, RAB5IF, RAB6A, RAB7A, RAB8A, RAB8B, RABAC1, RABEP2, RABGAP1L, RABGAP1L-DT, RABGEF1,
RABGGTA, RABGGTB, RABL2A, RABL2B, RABL3, RABL6, RACGAP1, RACK1, RAD1, RAD17, RAD18, RAD21, RAD23A, RAD23B, RAD50, RAD51, RAD51-AS1, RAD51AP2, RAD51B, RAD51C, RAD52, RAD54L, RAD9A, RAD9B, RAE1,
RAF1, RAG1, RALBP1, RALGAPA1, RALGAPA2, RALGAPB, RALGDS, RALY, RAN, RANBP1, RANBP10, RANBP2, RANBP3, RANBP3-DT, RANBP6, RANBP9, RANGAP1, RAP1A, RAP1B, RAP2A, RAPGEF6, RARA, RARS1, RARS2, RASA1,
RASAL2, RASAL2-AS1, RASSF1, RASSF1-AS1, RASSF4, RASSF7, RAVER1, RB1, RB1-DT, RB1CC1, RBAK, RBAK-RBAKDN, RBBP4, RBBP5, RBBP6, RBBP8, RBBP9, RBFA, RBFOX2, RBIS, RBKS, RBL1, RBL2, RBM12, RBM12B,
RBM12B-DT, RBM14, RBM14-RBM4, RBM15, RBM15-AS1, RBM15B, RBM18, RBM22, RBM23, RBM25, RBM26, RBM26-AS1, RBM27, RBM27-POU4F3, RBM28, RBM3, RBM34, RBM39, RBM4, RBM42, RBM45, RBM48, RBM4B, RBM5, RBM6,
RBM7, RBM8A, RBMX2, RBMXL1, RBP4, RBPJ, RBSN, RBX1, RC3H1, RC3H1-DT, RC3H2, RCAN1, RCC1, RCCD1, RCE1, RCHY1, RCL1, RCN2, RCOR3, RDH14, RECQL4, RECQL5, REEP6, REL, REL-DT,
RELL2, RELT, REPIN1, REPS1, RER1, RETREG2, RETREG3, RETSAT, REV1, REV3L, REX1BD, REXO1, REXO2, REXO4, RFC2, RFC3, RFC4, RFC5, RFESD, RFK, RFNG, RFT1, RFX1, RFX2, RFX3,
RFXANK, RFXAP, RGL2, RGMB, RGMB-AS1, RGP1, RGS3, RGS5, RGS9, RGS9BP, RHBDD1, RHBDD2, RHBDF1, RHCE, RHEB, RHEBL1, RHNO1, RHOA, RHOB, RHOC, RHOF, RHOT2, RHPN1, RHPN1-AS1, RIBC1,
RIBC2, RIC1, RIC8A, RIC8B, RIDA, RIF1, RIMKLB, RIMOC1, RIN1, RING1, RINT1, RIOK1, RIOK2, RIOX1, RIOX2, RIPK1, RIPK2, RITA1, RLF, RLIG1, RLIM, RMC1, RMDN2, RMDN3, RMI1,
RMI2, RMND1, RMND5A, RMP24, RMP64, RN7SKP114, RN7SKP134, RN7SKP175, RN7SL1, RN7SL181P, RN7SL2, RN7SL346P, RN7SL521P, RN7SL525P, RN7SL832P, RNA5SP21, RNA5SP283, RNA5SP60, RNASE4, RNASEH1, RNASEH1-DT, RNASEH2A, RNASEH2C, RNASEK, RNASEK-C17orf49,
RNASET2, RND1, RNF103, RNF103-CHMP3, RNF11, RNF111, RNF113A, RNF114, RNF115, RNF121, RNF123, RNF126, RNF130, RNF135, RNF139, RNF139-DT, RNF14, RNF141, RNF146, RNF149, RNF166, RNF167, RNF168, RNF170, RNF181,
RNF185, RNF186-AS1, RNF187, RNF19A, RNF19B, RNF20, RNF213-AS1, RNF214, RNF216P1, RNF220, RNF24, RNF25, RNF26, RNF32, RNF32-DT, RNF34, RNF38, RNF39, RNF4, RNF40, RNF43, RNF5, RNF6, RNF7, RNFT1,
RNFT1-DT, RNFT2, RNGTT, RNH1, RNMT, RNPC3, RNPC3-DT, RNPS1, RNU11, RNU2-17P, RNU2-2, RNU2-37P, RNU2-63P, RNU4-1, RNU4ATAC, RNU5A-1, RNU5B-1, RNU5D-1, RNU5E-1, RNU5E-4P, RNU6-1, RNU6-1276P, RNU6-2, RNU6-8, RNU6-9,
RNU6-92P, RNU6ATAC, RNU7-1, RNU7-27P, RNVU1-14, RNVU1-28, RNVU1-31, RNVU1-4, RNVU1-6, RO60, ROBO1, ROCK2, ROGDI, ROMO1, ROR1, RORA-AS1, RPA1, RPA2, RPA3, RPAP2, RPAP3, RPE, RPF1, RPF2, RPGRIP1L,
RPIA, RPL10, RPL10A, RPL11, RPL12, RPL13, RPL13A, RPL13P5, RPL14, RPL15, RPL17, RPL17-C18orf32, RPL18, RPL18A, RPL19, RPL21, RPL22, RPL22L1, RPL23, RPL23A, RPL23AP7, RPL23AP79, RPL23AP82, RPL24, RPL26,
RPL26L1, RPL26L1-AS1, RPL27, RPL27A, RPL28, RPL29, RPL3, RPL32, RPL32P3, RPL34, RPL34-DT, RPL35, RPL35A, RPL36, RPL36AL, RPL37, RPL37A, RPL37A-DT, RPL38, RPL39L, RPL41, RPL5, RPL6, RPL7A, RPL7AP47,
RPL7L1, RPL8, RPL9, RPLP0, RPLP1, RPLP2, RPN1, RPP14, RPP21, RPP25L, RPP30, RPP38, RPP38-DT, RPP40, RPPH1, RPRD1A, RPRD1B, RPS10, RPS10-NUDT3, RPS11, RPS12, RPS13, RPS14, RPS15, RPS15A,
RPS16, RPS17, RPS18, RPS19, RPS2, RPS20, RPS21, RPS21-DT, RPS24, RPS25, RPS26, RPS27, RPS27A, RPS28, RPS29, RPS3, RPS3A, RPS4X, RPS5, RPS6, RPS6KB2, RPS6KC1, RPS6KL1, RPS7, RPS8,
RPS9, RPSAP31, RPTOR, RPUSD1, RRAGA, RRAS, RRBP1, RRM1, RRM2, RRN3, RRN3P1, RRP1, RRP12, RRP15, RRP1B, RRP36, RRP7A, RRP7BP, RRP8, RSAD1, RSBN1, RSBN1L, RSL1D1, RSL24D1, RSRC1,
RSRP1, RSU1, RTBDN, RTEL1, RTEL1-TNFRSF6B, RTF1, RTF2, RTKN, RTKN2, RTL10, RTL8A, RTN2, RTN3, RTN4, RTRAF, RTTN, RUBCN, RUNDC1, RUNDC3B, RUNX2, RUSC1, RUSC1-AS1, RUSF1, RUSF1-DT, RUVBL1,
RUVBL1-AS1, RUVBL2, RWDD1, RWDD2A, RWDD4, RXRB, RXYLT1, RYK, S100A2, S100PBP, SAAL1, SAC3D1, SACM1L, SAE1, SAFB, SAFB2, SAMD4B, SAMD8, SAMHD1, SAMM50, SANBR, SAP130, SAP18, SAP30, SAP30-DT,
SAP30BP, SAP30L, SAP30L-AS1, SAR1A, SAR1B, SARAF, SARNP, SARS2, SART1, SART3, SASS6, SAV1, SAXO1, SAXO2, SAXO5, SBDS, SBDSP1, SBNO1, SBNO1-AS1, SBNO2, SC5D, SCAF1, SCAF11, SCAF4, SCAMP1,
SCAMP1-AS1, SCAMP3, SCAMP4, SCAMP5, SCAND1, SCAP, SCAPER, SCARNA13, SCARNA2, SCFD1, SCLT1, SCLY, SCN4B, SCP2, SCRIB, SCRN2, SCRT1, SCYL3, SDAD1, SDAD1P1, SDC1, SDCCAG8, SDE2, SDF2, SDF4,
SDHAF1, SDHAF2, SDHAF3, SDHB, SDHC, SDHD, SDR39U1, SDSL, SEC11A, SEC11C, SEC13, SEC14L1, SEC14L5, SEC16A, SEC1P, SEC22A, SEC22B, SEC22C, SEC23A, SEC23A-AS1, SEC23B, SEC23IP, SEC24A, SEC24C, SEC31A,
SEC61A1, SEC61B, SEC61G, SEC61G-DT, SEC62, SEC63, SECISBP2, SECISBP2L, SECTM1, SEH1L, SEL1L2, SELENOF, SELENOH, SELENOI, SELENOK, SELENOO, SELENOP, SELENOS, SELENOT, SELENOW, SEM1, SEMA3B, SEMA3C, SEMA4C, SEMA6A,
SEMA7A, SENP1, SENP2, SENP8, SEPSECS, SEPTIN1, SEPTIN10, SEPTIN11, SEPTIN2, SEPTIN7, SEPTIN7-DT, SEPTIN7P13, SEPTIN7P2, SEPTIN7P9, SEPTIN8, SEPTIN9, SERAC1, SERF2, SERGEF, SERINC1, SERINC3, SERINC4, SERINC5, SERP1, SERPINA1,
SERPINA10, SERPINB6, SERPINB8, SERPINB9, SERPINE2, SERPINI1, SERTAD2, SERTAD3, SERTAD3-AS1, SESN1, SET, SETD1A, SETD3, SETD5, SETD6, SETDB1, SETDB2, SETMAR, SETX, SEZ6, SEZ6L2, SF1, SF3A1, SF3A2, SF3A3,
SF3B2, SF3B4, SF3B5, SF3B6, SFR1, SFSWAP, SFT2D1, SFT2D3, SFXN2, SFXN5, SGF29, SGK3, SGO2, SGPL1, SGPP1, SGPP2, SGSM3, SGTA, SH2B1, SH2B2, SH2D6, SH2D7, SH3BGR, SH3BGRL3, SH3BP5L,
SH3D19, SH3RF2, SH3YL1, SHARPIN, SHB, SHC1, SHC4, SHCBP1, SHF, SHISA5, SHLD1, SHOC2, SHPK, SHPRH, SHQ1, SHROOM3, SIDT2, SIGMAR1, SIK2, SIKE1, SIL1, SIN3A, SINHCAF, SIPA1L1, SIPA1L3,
SIRAL2, SIRT1, SIRT2, SIRT3, SIRT4, SIRT5, SIRT6, SIVA1, SIX1, SIX5, SKA1, SKA2, SKA3, SKI, SKIC2, SKIC3, SKIC8, SKIDA1, SKP1, SKP2, SLAIN2, SLBP, SLC10A3, SLC10A7, SLC12A1,
SLC12A2, SLC12A2-DT, SLC12A5, SLC12A5-AS1, SLC12A6, SLC12A9, SLC13A3, SLC15A4, SLC16A1, SLC16A3, SLC16A6, SLC17A5, SLC19A1, SLC19A2, SLC1A1, SLC1A5, SLC20A1, SLC22A31, SLC22A4, SLC22A5, SLC24A1, SLC25A10, SLC25A11, SLC25A12, SLC25A13,
SLC25A15, SLC25A16, SLC25A17, SLC25A19, SLC25A20, SLC25A22, SLC25A25, SLC25A26, SLC25A27, SLC25A28, SLC25A29, SLC25A3, SLC25A30, SLC25A32, SLC25A36, SLC25A37, SLC25A38, SLC25A4, SLC25A40, SLC25A42, SLC25A44, SLC25A45, SLC25A46, SLC25A48, SLC25A5,
SLC25A5-AS1, SLC25A51, SLC25A53, SLC25A6, SLC26A2, SLC26A6, SLC27A4, SLC27A5, SLC28A2-AS1, SLC29A1, SLC29A2, SLC2A1, SLC2A1-DT, SLC2A4RG, SLC2A8, SLC30A5, SLC30A6, SLC30A6-DT, SLC30A7, SLC30A9, SLC31A1, SLC33A1, SLC33A2, SLC35A1, SLC35A3,
SLC35A4, SLC35A5, SLC35B1, SLC35B3, SLC35B4, SLC35E1, SLC35E2B, SLC35E3, SLC35F5, SLC35F6, SLC37A3, SLC37A4, SLC38A12, SLC38A2, SLC38A4-AS1, SLC38A7, SLC38A9, SLC39A1, SLC39A13, SLC39A14, SLC39A3, SLC39A6, SLC39A7, SLC39A9, SLC3A2,
SLC40A1, SLC41A3, SLC41A3-AS1, SLC44A1, SLC44A2, SLC45A4, SLC46A1, SLC49A4, SLC4A1AP, SLC4A2, SLC4A7, SLC50A1, SLC51B, SLC52A3, SLC5A6, SLC60A1, SLC60A2, SLC60A2-DT, SLC61A1, SLC66A2, SLC68A1, SLC6A6, SLC71A1, SLC71A3P, SLC75A1,
SLC7A2, SLC7A6, SLC7A6OS, SLC7A7, SLC8B1, SLC9A3-OT1, SLC9B1, SLC9D1, SLCO4A1, SLF1, SLIRP, SLIRP-OT1, SLMAP, SLTM, SLU7, SLX4IP, SLX9, SMAD1, SMAD2, SMAD3-AS1, SMAD5, SMAD6, SMAP1, SMAP2, SMARCA4,
SMARCAD1, SMARCAD1-DT, SMARCAL1, SMARCB1, SMARCC1, SMARCC2, SMARCD2, SMARCE1, SMC1A, SMC1B, SMC3, SMC4, SMC5, SMC6, SMCO4, SMCR8, SMDT1, SMG1, SMG1P1, SMG1P3, SMG1P5, SMG5, SMG7, SMG7-AS1, SMG8,
SMG9, SMIM12, SMIM13, SMIM14, SMIM14-DT, SMIM2-AS1, SMIM20, SMIM26, SMIM29, SMIM30, SMIM7, SMKR1, SMNDC1, SMPD1, SMPD2, SMPD3, SMPD4, SMPD4BP, SMTN, SMU1, SMURF1, SMYD3, SMYD4, SNAI3-AS1, SNAP23,
SNAP25-AS1, SNAP29, SNAP47, SNAPC1, SNAPC3, SNAPC4, SNAPC5, SNAPIN, SND1, SNF8, SNHG1, SNHG10, SNHG11, SNHG12, SNHG15, SNHG16, SNHG17, SNHG19, SNHG21, SNHG25, SNHG26, SNHG28, SNHG3, SNHG31, SNHG32,
SNHG33, SNHG5, SNHG7, SNHG8, SNORA13, SNORA14B, SNORA16A, SNORA21, SNORA24, SNORA26, SNORA48, SNORA50C, SNORA78, SNORC, SNORD101, SNORD104, SNORD118, SNORD12C, SNORD13, SNORD15A, SNORD25, SNORD26, SNORD27, SNORD28, SNORD42B,
SNORD43, SNORD45C, SNORD46, SNORD48, SNORD54, SNORD55, SNORD58B, SNORD60, SNORD84, SNORD95, SNRK, SNRNP200, SNRNP27, SNRNP35, SNRNP40, SNRNP70, SNRPA, SNRPA1, SNRPA1-DT, SNRPB, SNRPB2, SNRPC, SNRPD1, SNRPD2, SNRPD3,
SNRPE, SNRPF, SNRPF-DT, SNRPG, SNTB2, SNU13, SNUPN, SNX1, SNX10, SNX10-AS1, SNX11, SNX12, SNX13, SNX14, SNX15, SNX17, SNX18, SNX19, SNX2, SNX24, SNX27, SNX29, SNX3, SNX33, SNX4,
SNX5, SNX8, SOAT1, SOCS3, SOCS4, SOCS5, SOCS7, SOD1, SOD2, SON, SORBS3, SORL1, SORT1, SOS1, SOS2, SOWAHC, SOX12, SOX14, SOX2-OT, SOX6, SP1, SP2, SP3, SP4, SP8,
SPACA5, SPACA6, SPACA9, SPAG1, SPAG16, SPAG4, SPAG5, SPAG7, SPAG9, SPAST, SPATA1, SPATA2, SPATA20, SPATA33, SPATA4, SPATA6L, SPATA7, SPATS2, SPATS2L, SPCS1, SPCS2, SPCS3, SPDL1, SPEF1, SPEN,
SPG21, SPHK1, SPHK2, SPIDR, SPIN1, SPMIP6, SPON1, SPON2, SPOP, SPOUT1, SPPL2B, SPRED1, SPRED2, SPRING1, SPRTN, SPRY1, SPRYD4, SPRYD7, SPSB3, SPTBN1, SPTBN4, SPTLC1, SPTY2D1, SQLE, SQLE-DT,
SQSTM1, SRA1, SRBD1, SRCAP, SRCAP-AS1, SRD5A3, SRD5A3-AS1, SREBF2, SREK1, SRFBP1, SRGAP1, SRGAP3, SRI, SRP54, SRP68, SRP9, SRPRA, SRPRB, SRRD, SRRM1, SRRM2, SRRM2-AS1, SRRM3, SRRT, SRSF1,
SRSF10, SRSF11, SRSF2, SRSF3, SRSF4, SRSF5, SRSF6, SRSF7, SRSF8, SRSF9, SRXN1, SS18, SS18L1, SS18L2, SSB, SSBP1, SSBP2, SSBP3, SSBP4, SSC4D, SSH1, SSNA1, SSR1, SSR3, SSR4,
SSR4P1, SSU72, SSU72-AS1, ST13, ST20, ST20-MTHFS, ST3GAL2, ST3GAL3, ST3GAL5, ST7L, STAG1, STAG1-DT, STAG3L4, STAG3L5P, STAM2, STAMBP, STAP2, STARD3, STARD3NL, STARD5, STARD6, STARD7, STARD9, STAT1, STAT3,
STAT4-AS1, STAU1, STC2, STEAP1, STEAP2, STEAP2-AS1, STEEP1, STIL, STIM1, STIM2, STIM2-AS1, STIMATE, STIMATE-MUSTN1, STIP1, STK10, STK11, STK11IP, STK16, STK25, STK32C, STK36, STK38L, STK4, STK4-DT, STK40,
STKLD1, STMN1, STMN3, STMP1, STN1, STOML1, STOML2, STON2, STRADA, STRADB, STRAP, STRBP, STRIP1, STRN, STRN3, STT3A, STT3A-AS1, STT3B, STX10, STX12, STX16, STX16-NPEPL1, STX18, STX18-AS1, STX2,
STX4, STX7, STXBP1, STXBP2, STXBP3, STXBP4, STXBP5-AS1, STYX, STYXL1, SUB1, SUCLA2, SUCLA2-AS1, SUCLG1, SUCO, SUDS3, SUFU, SUGCT, SUGP1, SUGT1, SUGT1-DT, SUGT1P3, SUGT1P4-STRA6LP, SUGT1P4-STRA6LP-CCDC180, SULT1A1, SULT6B1,
SUMF2, SUMO1, SUMO2, SUN1, SUPT16H, SUPT3H, SUPT4H1, SUPT5H, SUPT6H, SUPT7L, SUPV3L1, SURF1, SURF2, SURF4, SURF6, SUSD6, SUV39H1, SUV39H2, SVOP, SWSAP1, SWT1, SYAP1, SYF2, SYMPK, SYN1,
SYNC, SYNCRIP, SYNGR2, SYNGR4, SYNJ1, SYNRG, SYP, SYS1, SYS1-DBNDD2, SYT7, SYVN1, SZRD1, SZT2, TAB1, TAB3, TACC3, TADA2A, TADA3, TAF10, TAF11, TAF12, TAF13, TAF15, TAF1A, TAF1A-AS1,
TAF1B, TAF1C, TAF1D, TAF2, TAF3, TAF5L, TAF6, TAF7, TAF8, TAF9, TAF9B, TAFA2, TAGLN2, TAMM41, TANGO2, TANGO6, TANK, TAOK1, TAOK2, TAOK3, TAP1, TARBP1, TARBP2, TARDBP, TARS1,
TARS2, TARS3, TAS1R1, TASOR, TASOR2, TATDN1, TATDN2, TATDN3, TAX1BP3, TBC1D10A, TBC1D10B, TBC1D13, TBC1D14, TBC1D15, TBC1D17, TBC1D19, TBC1D2, TBC1D20, TBC1D22A, TBC1D22B, TBC1D23, TBC1D25, TBC1D2B, TBC1D31, TBC1D32,
TBC1D5, TBC1D8, TBC1D9B, TBCB, TBCC, TBCCD1, TBCD, TBCEL, TBCK, TBK1, TBL1X, TBL1XR1, TBL2, TBL3, TBP, TBPL1, TBX3, TBX6, TCAIM, TCEA1, TCEA2, TCEANC2, TCERG1, TCF12, TCF19,
TCF25, TCF3, TCFL5, TCOF1, TCP1, TCP11L1, TCP11L2, TCTA, TCTN1, TCTN3, TDG, TDP1, TDP2, TDRD3, TDRD7, TDRKH, TDRKH-AS1, TEAD1, TECPR1, TECR, TEDC1, TEFM, TENM3, TENT4A, TENT4B,
TENT5A, TENT5C, TENT5C-DT, TERF1, TERF2, TES, TESK2, TEX10, TEX14, TEX2, TEX22, TEX261, TFAP2A, TFB1M, TFB2M, TFCP2, TFDP1, TFEB, TFG, TFIP11, TFIP11-DT, TFPT, TFRC, TGDS, TGFA,
TGFBR3, TGIF1, TGIF2, TGOLN2, TGS1, THADA, THAP1, THAP11, THAP12, THAP3, THAP4, THAP5, THAP6, THAP7, THAP7-AS1, THAP8, THAP9, THAP9-AS1, THBS3-AS1, THBS4, THEM6, THNSL1, THOC1, THOC2, THOC3,
THOC5, THOC6, THOP1, THRAP3, THRB, THTPA, THUMPD1, THUMPD2, THUMPD3, THUMPD3-AS1, THYN1, TIA1, TIAL1, TICRR, TIGD1, TIGD2, TIGD4, TIGD5, TIGD6, TIGIT, TIMCC, TIMELESS, TIMM10, TIMM10B, TIMM13,
TIMM17B, TIMM21, TIMM22, TIMM23, TIMM23B, TIMM29, TIMM44, TIMM50, TIMM8A, TIMM8B, TIMM9, TIMMDC1, TINAGL1, TINF2, TIPARP, TIPE1, TIPIN, TIPRL, TJAP1, TJP1, TK1, TK2, TKFC, TLCD1, TLCD3B,
TLDC2, TLE1, TLE1-DT, TLE4, TLE6, TLK1, TLN1, TLNRD1, TLR5, TM2D1, TM2D3, TM4SF1, TM4SF1-AS1, TM4SF19-AS1, TM7SF3, TM9SF1, TM9SF4, TMA16, TMA7, TMBIM1, TMBIM4, TMBIM6, TMC1, TMC4, TMC7,
TMCC1, TMCC1-DT, TMCO1, TMCO4, TMED1, TMED10, TMED2, TMED5, TMED7, TMED7-TICAM2, TMED9, TMEM101, TMEM102, TMEM106B, TMEM109-DT, TMEM11, TMEM11-DT, TMEM115, TMEM116, TMEM120B, TMEM123, TMEM123-DT, TMEM126A, TMEM127, TMEM128,
TMEM129, TMEM131, TMEM134, TMEM135, TMEM138, TMEM141, TMEM143, TMEM144, TMEM147, TMEM147-AS1, TMEM14A, TMEM14B, TMEM14B-DT, TMEM14C, TMEM150A, TMEM150B, TMEM160, TMEM161A, TMEM161B, TMEM161B-DT, TMEM165, TMEM167A, TMEM167B, TMEM167B-DT, TMEM170A,
TMEM170B, TMEM175, TMEM177, TMEM179B, TMEM18, TMEM18-DT, TMEM181, TMEM185A, TMEM186, TMEM198, TMEM198B, TMEM201, TMEM208, TMEM214, TMEM216, TMEM217, TMEM219, TMEM222, TMEM230, TMEM232, TMEM237, TMEM242, TMEM243, TMEM245, TMEM248,
TMEM25, TMEM250, TMEM258, TMEM259, TMEM263, TMEM263-DT, TMEM267, TMEM30A-DT, TMEM33, TMEM38A, TMEM39A, TMEM39B, TMEM41A, TMEM41B, TMEM42, TMEM43, TMEM45A, TMEM50A, TMEM52, TMEM53, TMEM59, TMEM60, TMEM63B, TMEM65, TMEM68,
TMEM69, TMEM70, TMEM79, TMEM80, TMEM87A, TMEM87B, TMEM91, TMEM94, TMEM97, TMEM9B, TMOD3, TMPO, TMTC3, TMTC4, TMUB1, TMUB2, TMX1, TMX2, TMX2-CTNND1, TMX3, TNFAIP1, TNFAIP3, TNFRSF10B, TNIP1, TNIP2,
TNKS, TNKS2, TNKS2-DT, TNPO1, TNPO2, TNPO3, TNRC6A, TNRC6B, TNRC6C, TOB1, TOB1-AS1, TOB2, TOE1, TOGARAM1, TOLLIP, TOLLIP-DT, TOM1L1, TOM1L2, TOMM20, TOMM22, TOMM34, TOMM40L, TOMM5, TOMM6, TOMM7,
TONSL, TOP1, TOP3A, TOP3B, TOR1A, TOR1AIP1, TOR2A, TOX4, TP53, TP53BP1, TP53RK, TPCN2, TPD52, TPD52L2, TPGS1, TPGS2, TPI1, TPI1P2, TPK1, TPM3, TPM3P9, TPMT, TPR, TPRA1, TPRG1L,
TPRKB, TPRN, TPST2, TPT1, TPX2, TRA2A, TRA2B, TRABD, TRABD-AS1, TRADD, TRAF2, TRAF3IP2, TRAF3IP2-AS1, TRAF6, TRAF7, TRAK2, TRAM1, TRAM2, TRAM2-AS1, TRAPPC10, TRAPPC11, TRAPPC14, TRAPPC2, TRAPPC2B, TRAPPC2L,
TRAPPC3, TRAPPC4, TRAPPC5, TRAPPC6A, TRAPPC6B, TRAPPC8, TRAPPC9, TRBV8-1, TRCR1, TRERF1, TRIAP1, TRIB1, TRIM11, TRIM26, TRIM27, TRIM28, TRIM33, TRIM35, TRIM36, TRIM37, TRIM39, TRIM4, TRIM41, TRIM45, TRIM46,
TRIM52, TRIM58, TRIP10, TRIP11, TRIP12, TRIP13, TRIP4, TRIQK, TRIR, TRIT1, TRMT1, TRMT10A, TRMT10B, TRMT10C, TRMT11, TRMT112, TRMT13, TRMT1L, TRMT2A, TRMT44, TRMT6, TRMT61B, TRMT9B, TRMU, TRNAU1AP,
TRNP1, TRNT1, TRPC4AP, TRPM7, TRPT1, TRPV3, TRUB1, TRUB2, TSACC, TSC1, TSC2, TSC22D2, TSC22D4, TSEN15, TSEN2, TSEN34, TSEN54, TSFM, TSG101, TSGA10, TSLIG1, TSLIG2, TSLIG3B, TSLIG3C, TSN,
TSNARE1, TSNAX, TSNAX-DISC1, TSNAX-DT, TSNAXIP1, TSPAN10, TSPAN17, TSPAN2, TSPAN4, TSPAN5, TSPAN9, TSPYL1, TSPYL2, TSR1, TSR2, TSR3, TSSC4, TSSK3, TSSK6, TSTD2, TTBK1, TTBK2, TTC1, TTC13, TTC14,
TTC14-DT, TTC16, TTC17, TTC19, TTC21B, TTC23, TTC28, TTC28-AS1, TTC3, TTC31, TTC32, TTC33, TTC36-AS1, TTC4, TTC5, TTC6, TTC7A, TTC9C, TTF1, TTI1, TTI2, TTK, TTLL1, TTLL11, TTLL12,
TTLL4, TTLL5, TTLL7, TTPAL, TTYH3, TUBA1B, TUBA1C, TUBB, TUBB2A, TUBB2B, TUBB3, TUBB4B, TUBG1, TUBGCP2, TUBGCP3, TUBGCP5, TUBGCP6, TUFM, TULP3, TULP4, TUSC2, TUT1, TUT7, TVP23B, TVP23C,
TVP23C-CDRT4, TXLNA, TXLNG, TXN, TXN2, TXNDC11, TXNDC12, TXNDC15, TXNDC16, TXNDC17, TXNDC5, TXNDC9, TXNIP, TXNL1, TXNL4A, TXNL4B, TXNRD1, TXNRD2, TYMS, TYSND1, TYW1B, TYW2, TYW3, TYW5, TZMP1,
U2AF1, U2AF1L4, U2AF2, U2SURP, U2SURP-AS1, U91324.1, UAP1, UBA1, UBA52, UBA6, UBA6-DT, UBAC1, UBAC2, UBAC2-AS1, UBALD1, UBALD2, UBAP1, UBAP2, UBAP2L, UBB, UBC, UBE2A, UBE2B, UBE2D1, UBE2D2,
UBE2D3, UBE2D4, UBE2F, UBE2F-SCLY, UBE2G1, UBE2G2, UBE2H, UBE2I, UBE2M, UBE2N, UBE2O, UBE2Q1, UBE2R2, UBE2S, UBE2T, UBE2V1, UBE2V2, UBE2W, UBE2Z, UBE3A, UBE3C, UBE4A, UBE4B, UBFD1, UBIAD1,
UBL3, UBL5, UBL7, UBL7-DT, UBN1, UBN2, UBOX5, UBP1, UBQLN1, UBQLN1-AS1, UBQLN4, UBR1, UBR2, UBR3, UBR4, UBR5, UBR7, UBXN11, UBXN2A, UBXN2B, UBXN4, UBXN6, UCHL3, UCHL5, UCK1,
UCKL1, UCP2, UEVLD, UFC1, UFD1, UFD1-AS1, UFL1, UFM1, UFSP2, UGDH, UGDH-AS1, UGGT1, UGGT2, UGP2, UGT2B10, UHMK1, UIMC1, ULBP2, ULBP3, ULK3, ULK4, UMAD1, UMPS, UNC13A, UNC13B,
UNC45A, UNC50, UNC5B-AS1, UNC79, UNC93B1, UNG, UNK, UPF1, UPF2, UPF3B, UQCC1, UQCC2, UQCC4, UQCC5, UQCC6, UQCR10, UQCRC1, UQCRC2, UQCRFS1-DT, UQCRH, UQCRQ, URB2, URGCP, URI1, URM1,
USE1, USF1, USF2, USF3, USO1, USP1, USP12, USP13, USP14, USP15, USP16, USP19, USP2, USP2-AS1, USP20, USP21, USP22, USP24, USP27X, USP27X-DT, USP28, USP3, USP3-AS1, USP30, USP31,
USP32, USP34, USP34-DT, USP35, USP36, USP37, USP38, USP39, USP4, USP40, USP42, USP47, USP48, USP49, USP5, USP54, USP6NL, USP7, USP8, USP9X, USPL1, UTP11, UTP14A, UTP15, UTP18,
UTP23, UTP25, UTP3, UTP4, UTP6, UTRN, UTS2B, UVRAG, UVSSA, UXS1, VAC14, VAMP1, VAMP3, VAMP4, VAMP7, VAMP8, VAPA, VAPB, VARS1, VARS2, VASP, VBP1, VCF1, VCF2, VCL,
VCP, VCPIP1, VCPKMT, VDAC1, VDAC2, VEGFA, VEZT, VGF, VGLL4, VHL, VIPAS39, VIPR1, VIRMA, VIRMA-DT, VKORC1, VMA12, VMA22, VMP1, VPS13A, VPS13C, VPS13D, VPS16, VPS18, VPS25, VPS26A,
VPS26B, VPS26C, VPS28, VPS29, VPS33A, VPS33B, VPS33B-DT, VPS35L, VPS36, VPS37A, VPS37B, VPS39, VPS41, VPS4A, VPS4B, VPS50, VPS51, VPS52, VPS53, VPS72, VPS8, VPS9D1, VRK1, VRK3, VRTN,
VSIG10, VSNL1, VTA1, VTI1B, VTRNA1-2, WAC, WAPL, WAPL-DT, WARS1, WARS2, WARS2-AS1, WASF2, WASHC2A, WASHC2C, WASHC2FP, WASHC3, WASHC4, WASHC5, WASL, WASL-DT, WBP1, WBP11, WBP2, WDCP, WDFY1,
WDFY2, WDHD1, WDPCP, WDR11, WDR11-DT, WDR12, WDR18, WDR19, WDR20, WDR25, WDR26, WDR27, WDR31, WDR33, WDR35, WDR35-DT, WDR36, WDR37, WDR38, WDR4, WDR41, WDR43, WDR44, WDR45, WDR45B,
WDR46, WDR53, WDR54, WDR55, WDR59, WDR5B, WDR5B-DT, WDR6, WDR62, WDR7, WDR70, WDR73, WDR74, WDR75, WDR76, WDR77, WDR81, WDR82, WDR83, WDR83OS, WDR87, WDR89, WDR90, WDR91, WDTC1,
WEE1, WEE2-AS1, WFDC3, WHAMM, WHR1, WIPF2, WIPI1, WIPI2, WIZ, WNK1, WNK4, WNT10A, WNT2B, WRAP53, WRAP73, WRN, WRNIP1, WSB1, WTAP, WTIP, WWC2, WWOX, XAB2, XBP1, XKR9,
XNDC1N, XPC, XPNPEP3, XPO4, XPO5, XPO6, XPO7, XPOT, XPOTP1, XRCC1, XRCC2, XRCC3, XRCC4, XRCC5, XRCC6, XRN1, XRN2, XRRA1, XTBD1, XXYLT1, XYLB, YARS1, YARS2, YBEY, YBX1,
YBX3, YDJC, YEATS4, YES1, YIF1A, YIF1B, YIPF2, YIPF3, YIPF5, YIPF6, YJU2, YJU2B, YKT6, YLPM1, YME1L1, YPEL2, YTHDC1, YTHDC2, YTHDF1, YTHDF2, YTHDF3, YWHAB, YWHAE, YWHAG, YWHAQ,
YWHAZ, YY1, YY1AP1, Y_RNA, Z93930.2, Z94721.1, Z95114.4, Z98752.4, Z98884.1, Z99572.1, ZAR1L, ZBED11, ZBED4, ZBED5, ZBED5-AS1, ZBED6, ZBED8L, ZBTB1, ZBTB10, ZBTB11, ZBTB11-AS1, ZBTB12, ZBTB17, ZBTB18, ZBTB22,
ZBTB24, ZBTB25, ZBTB26, ZBTB3, ZBTB33, ZBTB35, ZBTB37, ZBTB4, ZBTB40, ZBTB41, ZBTB42, ZBTB43, ZBTB45, ZBTB48, ZBTB49, ZBTB7A, ZBTB9, ZC2HC1C, ZC3H10, ZC3H11A, ZC3H12A, ZC3H13, ZC3H14, ZC3H15, ZC3H18,
ZC3H3, ZC3H4, ZC3H6, ZC3H7A, ZC3H8, ZC3HAV1L, ZCCHC10, ZCCHC14, ZCCHC17, ZCCHC18, ZCCHC2, ZCCHC4, ZCCHC7, ZCCHC8, ZCCHC9, ZCRB1, ZCWPW1, ZCWPW2, ZDHHC12, ZDHHC16, ZDHHC17, ZDHHC24, ZDHHC3, ZDHHC4, ZDHHC5,
ZDHHC7, ZDHHC9, ZER1, ZFAND1, ZFAND2A, ZFAND2A-DT, ZFAND2B, ZFAND3, ZFAND3-DT, ZFAND5, ZFAS1, ZFAT, ZFHX2, ZFHX3-AS1, ZFP1, ZFP2, ZFP30, ZFP36L2, ZFP37, ZFP62, ZFP69, ZFP90, ZFP91, ZFPL1, ZFPM1,
ZFR, ZFTRAF1, ZFYVE1, ZFYVE19, ZFYVE21, ZFYVE26, ZFYVE27, ZFYVE28, ZFYVE9, ZGPAT, ZGRF1, ZHX2, ZHX3, ZKSCAN2, ZKSCAN4, ZKSCAN5, ZKSCAN8, ZMAT2, ZMAT5, ZMIZ1-AS1, ZMIZ2, ZMPSTE24, ZMYM3, ZMYM6, ZMYND12,
ZMYND19, ZNF10, ZNF106, ZNF12, ZNF121, ZNF133, ZNF134, ZNF136, ZNF138, ZNF140, ZNF141, ZNF142, ZNF143, ZNF143-AS1, ZNF146, ZNF148, ZNF16, ZNF160, ZNF165, ZNF169, ZNF17, ZNF174, ZNF175, ZNF18, ZNF180,
ZNF181, ZNF182, ZNF184, ZNF185, ZNF189, ZNF19, ZNF2, ZNF200, ZNF202, ZNF211, ZNF212, ZNF213, ZNF213-AS1, ZNF214, ZNF215, ZNF217, ZNF219, ZNF224, ZNF225, ZNF225-AS1, ZNF226, ZNF227, ZNF23, ZNF230, ZNF230-DT,
ZNF232, ZNF232-AS1, ZNF234, ZNF235, ZNF239, ZNF24, ZNF248, ZNF25, ZNF25-DT, ZNF250, ZNF251, ZNF252P, ZNF256, ZNF26, ZNF260, ZNF263, ZNF264, ZNF266, ZNF268, ZNF274, ZNF276, ZNF277, ZNF280B, ZNF280C, ZNF280D,
ZNF282, ZNF283, ZNF284, ZNF286A, ZNF286B, ZNF292, ZNF3, ZNF304, ZNF317, ZNF318, ZNF324, ZNF324B, ZNF329, ZNF331, ZNF333, ZNF335, ZNF337, ZNF33A, ZNF33B, ZNF34, ZNF341-AS1, ZNF346, ZNF350, ZNF354A, ZNF354B,
ZNF367, ZNF37A, ZNF37BP, ZNF383, ZNF384, ZNF391, ZNF394, ZNF397, ZNF398, ZNF407, ZNF407-AS1, ZNF408, ZNF41, ZNF410, ZNF414, ZNF416, ZNF417, ZNF419, ZNF420, ZNF425, ZNF426, ZNF426-DT, ZNF428, ZNF430, ZNF432,
ZNF436, ZNF436-AS1, ZNF438, ZNF44, ZNF443, ZNF444, ZNF446, ZNF449, ZNF451, ZNF460, ZNF460-AS1, ZNF461, ZNF473, ZNF48, ZNF484, ZNF487, ZNF488, ZNF490, ZNF500, ZNF501, ZNF502, ZNF503, ZNF503-AS2, ZNF507, ZNF511,
ZNF511-PRAP1, ZNF514, ZNF518A, ZNF519, ZNF521, ZNF524, ZNF526, ZNF527, ZNF529, ZNF529-AS1, ZNF530, ZNF540, ZNF542P, ZNF543, ZNF544, ZNF546, ZNF547, ZNF548, ZNF549, ZNF550, ZNF551, ZNF552, ZNF554, ZNF555, ZNF557,
ZNF561, ZNF561-AS1, ZNF563, ZNF565, ZNF566, ZNF567, ZNF569, ZNF56P, ZNF57, ZNF570, ZNF571, ZNF572, ZNF574, ZNF575, ZNF579, ZNF580, ZNF581, ZNF584, ZNF585A, ZNF585B, ZNF586, ZNF587, ZNF587B, ZNF589, ZNF592,
ZNF593, ZNF594, ZNF594-DT, ZNF596, ZNF598, ZNF599, ZNF605, ZNF606, ZNF606-AS1, ZNF611, ZNF613, ZNF614, ZNF615, ZNF620, ZNF621, ZNF622, ZNF627, ZNF628, ZNF638, ZNF639, ZNF644, ZNF646, ZNF652, ZNF654, ZNF664,
ZNF668, ZNF672, ZNF684, ZNF687, ZNF687-AS1, ZNF688, ZNF689, ZNF691, ZNF691-DT, ZNF692, ZNF692-DT, ZNF696, ZNF7, ZNF70, ZNF703, ZNF706, ZNF709, ZNF721, ZNF74, ZNF740, ZNF747, ZNF747-DT, ZNF749, ZNF75D, ZNF76,
ZNF761, ZNF764, ZNF766, ZNF767P, ZNF77, ZNF770, ZNF772, ZNF773, ZNF774, ZNF775, ZNF776, ZNF778, ZNF778-DT, ZNF781, ZNF782, ZNF783, ZNF784, ZNF785, ZNF786, ZNF787, ZNF79, ZNF790, ZNF791, ZNF799, ZNF8,
ZNF8-DT, ZNF8-ERVK3-1, ZNF805, ZNF808, ZNF81, ZNF821, ZNF823, ZNF830, ZNF837, ZNF839, ZNF862, ZNF865, ZNF891, ZNF892, ZNF92, ZNFX1, ZNG1A, ZNG1E, ZNHIT1, ZNHIT2, ZNHIT3, ZNHIT6, ZNRD2, ZNRF2, ZNRF3,
ZRANB3, ZRSR2, ZSCAN12, ZSCAN16, ZSCAN20, ZSCAN21, ZSCAN22, ZSCAN25, ZSCAN26, ZSCAN32, ZSCAN5A, ZSCAN5A-AS1, ZSCAN9, ZSWIM3, ZSWIM7, ZSWIM8, ZSWIM9, ZUP1, ZW10, ZXDC, ZZEF1, ZZZ3
